Organism: Canis lupus familiaris
Source: Gene Ontology annotations
Aspect: biological process
Evidence codes: IEA electronic annotation

Genes annotated directly (1):
- ITGAV (integrin subunit alpha V): involved in, IEA

GO term: negative regulation of entry of bacterium into host cell
Any process that stops, prevents or reduces the frequency, rate or extent of entry of bacterium into host cell.
Identifier: GO:2000536
Synonyms: negative regulation of bacterial entry into host cell; negative regulation of invasion of bacteria into host cell
Parent terms: is a negative regulation of biological process; is a regulation of entry of bacterium into host cell
Regulates: negatively regulates entry of bacterium into host cell
